Organism: Homo sapiens
Source: LncTarD

Positively regulated targets (1):
- CDH1 (cadherin 1): Hepatocellular carcinoma, epithelial to mesenchymal transition(-); PMID 29295626

Regulator (lncRNA or gene): FUNDC2P4 (FUN14 domain containing 2 pseudogene 4)
